mitotic cell cycle checkpoint signaling (GO:0007093)
Homo sapiens, miEAA, GO Annotations indirect mature

microRNAs (145):
- hsa-miR-4421
- hsa-miR-3613-3p
- hsa-miR-3662
- hsa-miR-215-3p
- hsa-miR-548aq-5p
- hsa-miR-4761-3p
- hsa-miR-8061
- hsa-miR-548ay-5p
- hsa-miR-1179
- hsa-miR-548am-5p
- hsa-miR-203a-3p
- hsa-miR-548t-5p
- hsa-miR-342-3p
- hsa-miR-6748-3p
- hsa-miR-3133
- hsa-miR-26a-5p
- hsa-miR-548i
- hsa-miR-4255
- hsa-miR-548ad-5p
- hsa-miR-519b-3p
- hsa-miR-4307
- hsa-miR-548ae-5p
- hsa-miR-452-3p
- hsa-miR-24-3p
- hsa-miR-7843-5p
- hsa-miR-548w
- hsa-miR-3666
- hsa-miR-4465
- hsa-miR-548ar-5p
- hsa-miR-6883-3p
- hsa-miR-369-5p
- hsa-miR-548o-5p
- hsa-miR-3074-5p
- hsa-miR-548as-5p
- hsa-miR-519d-3p
- hsa-miR-4632-5p
- hsa-miR-519a-3p
- hsa-miR-93-5p
- hsa-miR-506-3p
- hsa-miR-127-3p
- hsa-miR-4436b-3p
- hsa-miR-548m
- hsa-miR-323b-3p
- hsa-miR-3910
- hsa-miR-4326
- hsa-miR-1202
- hsa-miR-548h-5p
- hsa-miR-6736-3p
- hsa-miR-6715b-3p
- hsa-miR-548au-5p
- hsa-miR-3714
- hsa-miR-149-5p
- hsa-miR-301a-3p
- hsa-miR-4253
- hsa-miR-124-5p
- hsa-miR-6715a-3p
- hsa-miR-548j-5p
- hsa-miR-4267
- hsa-miR-548b-3p
- hsa-miR-124-3p
- hsa-miR-548y
- hsa-miR-595
- hsa-miR-548az-5p
- hsa-miR-5011-5p
- hsa-miR-6862-5p
- hsa-miR-548bb-5p
- hsa-miR-24-1-5p
- hsa-miR-20a-5p
- hsa-miR-6879-5p
- hsa-miR-496
- hsa-miR-3163
- hsa-miR-7977
- hsa-miR-559
- hsa-miR-130a-3p
- hsa-miR-577
- hsa-miR-219a-1-3p
- hsa-miR-92a-3p
- hsa-miR-4668-3p
- hsa-miR-92a-1-5p
- hsa-miR-548n
- hsa-let-7b-5p
- hsa-miR-20b-5p
- hsa-miR-1245a
- hsa-miR-365b-3p
- hsa-miR-548d-5p
- hsa-miR-224-5p
- hsa-miR-193b-3p
- hsa-miR-3972
- hsa-miR-106a-5p
- hsa-miR-95-5p
- hsa-miR-130b-3p
- hsa-miR-633
- hsa-miR-186-5p
- hsa-miR-4742-3p
- hsa-miR-505-3p
- hsa-miR-548av-3p
- hsa-miR-5692a
- hsa-miR-6727-3p
- hsa-miR-338-3p
- hsa-miR-6747-3p
- hsa-miR-4511
- hsa-miR-484
- hsa-miR-5699-3p
- hsa-miR-1236-3p
- hsa-miR-410-3p
- hsa-miR-548ap-5p
- hsa-miR-3194-5p
- hsa-miR-571
- hsa-miR-6735-5p
- hsa-miR-1277-5p
- hsa-miR-548ak
- hsa-miR-10a-5p
- hsa-miR-519c-3p
- hsa-miR-301b-3p
- hsa-miR-5588-3p
- hsa-miR-216b-5p
- hsa-miR-6515-3p
- hsa-miR-4295
- hsa-miR-548a-5p
- hsa-miR-5582-5p
- hsa-miR-192-3p
- hsa-miR-24-2-5p
- hsa-miR-190a-3p
- hsa-miR-4760-5p
- hsa-miR-365a-3p
- hsa-miR-5697
- hsa-miR-526b-3p
- hsa-miR-221-3p
- hsa-miR-17-5p
- hsa-miR-548b-5p
- hsa-miR-33a-3p
- hsa-miR-4722-3p
- hsa-miR-539-5p
- hsa-miR-548ab
- hsa-miR-769-5p
- hsa-miR-92b-3p
- hsa-miR-6082
- hsa-miR-8079
- hsa-miR-454-5p
- hsa-miR-548c-5p
- hsa-miR-26b-5p
- hsa-miR-454-3p
- hsa-miR-5680
- hsa-miR-1297
- hsa-miR-106b-5p
